Organism: Homo sapiens
Source: Alliance of Genome Resources disease annotations
Evidence codes: IAGP association of genotype and phenotype

Associated genes (1):
- MYCN (MYCN proto-oncogene, bHLH transcription factor): implicated, IAGP

Disease: Feingold syndrome
A syndrome characterized by variable combinations of microcephaly, limb malformations, esophageal and duodenal atresias, and learning disability/mental retardation.
Identifier: DOID:0060464
Synonyms: Brunner Winter syndrome; digital anomalies with short palpebral fissures and atresia of esophagus or duodenum; FGLDS; microcephaly and digital abnormalities with normal intelligence; microcephaly-digital anomalies-normal intelligence syndrome; Microcephaly, Mental Retardation, and Tracheoesophageal Fistula Syndrome
Parent terms: is a autosomal dominant disease; is a intellectual disability; is a microcephaly; is a syndrome; is a Congenital Limb Deformities; is a Tracheoesophageal Fistula
